microRNA set: UUGACUU
Species: Gallus gallus
Database: miEAA, miRBase Seed family mature

microRNAs (1):
gga-miR-1803
